# edema

Organism: Homo sapiens
Source: Harmonizome dataset GeneRIF Biological Term Annotations
Set type: biological term
Association: gene-biological term associations from literature-supported statements describing functions of genes
Measurement: association by literature curation

An abnormal accumulation of fluid beneath the skin, or in one or more cavities of the body. (Human Phenotype Ontology, HP_0000969)

Genes (79):
A2M, ACE, ACTR2, ACTR3, AGER, AGT, APOE, AQP1, AQP3, AQP4, AQP5, AZU1, BMP2, BMP7, CACNA1A, CALCA, CLDN4, CPT2, CRP, CYP11B2, EDN1, EGLN1, EPAS1, F12, F5,
FLT1, FLT4, FLVCR1, FOXC2, GSK3A, GSS, HBA1, HIF1A, HLA-G, HOXA13, HPGDS, HSD17B7, HSPA1A, IL1RN, IL6, IMPDH1, IRF5, KDR, MAPT, MGMT, MIR16-1, MMP3, MMP9, MPO, MTSS1,
MUC16, NFATC2, NOS3, NPPB, PAFAH2, PGF, PGR, PLAT, PLAU, PPARG, PRKAR2A, RAPGEF3, REN, RHO, SCNN1A, SCNN1B, SERPINF1, SERPING1, SFTPA1, SHH, SLC7A11, SOD1, SST, TIMP1, TIMP3,
TLR4, TNC, TNF, VEGFA
